allergic rhinitis
Caenorhabditis elegans, Alliance of Genome Resources disease annotations

A rhinitis that is an allergic inflammation and irritation of the nasal airways involving sneezing, runny nose, nasal congestion, itching and tearing of the eyes caused by exposure to an allergen such as pollen, dust, mold, animal dander and droppings of cockroaches or house dust mites.

Identifier: DOID:4481
Synonyms: allergic rhinitides; ALRH; atopic rhinitis; non-seasonal allergic rhinitis; perenial allergic rhinitis; pollenosis
Parent terms: is a respiratory allergy; is a rhinitis
Evidence codes: IEA electronic annotation

Associated genes (95):
- acn-1 (Inactive angiotensin-converting enzyme-related protein): implicated via orthology, IEA based on ACE (Hsa)
- C02D5.4 (Glutathione S-transferase omega): marker via orthology, IEA based on GSTO1 (Hsa)
- ced-9 (Apoptosis regulator ced-9): marker via orthology, IEA based on Bcl2 (Rno)
- cht-1 (putative endochitinase): marker via orthology, IEA based on CHIA (Hsa), CHIT1 (Hsa)
- cnp-2 (Calcineurin-interacting protein 2): implicated via orthology, IEA based on Muc1 (Rno) | marker via orthology, IEA based on MUC1 (Hsa), Muc1 (Rno)
- ctl-1 (Catalase-2): marker via orthology, IEA based on CAT (Hsa)
- ctl-2 (Peroxisomal catalase 1): marker via orthology, IEA based on CAT (Hsa)
- ctl-3 (Catalase): marker via orthology, IEA based on CAT (Hsa)
- cyp-23A1 (CYtochrome P450 family): implicated via orthology, IEA based on CYP2C19 (Hsa)
- cyp-33A1 (CYtochrome P450 family): implicated via orthology, IEA based on CYP2C19 (Hsa)
- cyp-33B1 (CYtochrome P450 family): implicated via orthology, IEA based on CYP2C19 (Hsa)
- cyp-33C1 (CYtochrome P450 family): implicated via orthology, IEA based on CYP2C19 (Hsa)
- cyp-33C11 (CYtochrome P450 family): implicated via orthology, IEA based on CYP2C19 (Hsa)
- cyp-33C12 (CYtochrome P450 family): implicated via orthology, IEA based on CYP2C19 (Hsa)
- cyp-33C2 (CYtochrome P450 family): implicated via orthology, IEA based on CYP2C19 (Hsa)
- cyp-33C3 (CYtochrome P450 family): implicated via orthology, IEA based on CYP2C19 (Hsa)
- cyp-33C4 (CYtochrome P450 family): implicated via orthology, IEA based on CYP2C19 (Hsa)
- cyp-33C5 (CYtochrome P450 family): implicated via orthology, IEA based on CYP2C19 (Hsa)
- cyp-33C6 (CYtochrome P450 family): implicated via orthology, IEA based on CYP2C19 (Hsa)
- cyp-33C7 (CYtochrome P450 family): implicated via orthology, IEA based on CYP2C19 (Hsa)
- cyp-33C8 (CYtochrome P450 family): implicated via orthology, IEA based on CYP2C19 (Hsa)
- cyp-33C9 (CYtochrome P450 family): implicated via orthology, IEA based on CYP2C19 (Hsa)
- cyp-33D1 (CYtochrome P450 family): implicated via orthology, IEA based on CYP2C19 (Hsa)
- cyp-33D3 (CYtochrome P450 family): implicated via orthology, IEA based on CYP2C19 (Hsa)
- cyp-33E1 (CYtochrome P450 family): implicated via orthology, IEA based on CYP2C19 (Hsa)
- cyp-33E2 (CYtochrome P450 family): implicated via orthology, IEA based on CYP2C19 (Hsa)
- cyp-34A1 (CYtochrome P450 family): implicated via orthology, IEA based on CYP2C19 (Hsa)
- cyp-34A10 (CYtochrome P450 family): implicated via orthology, IEA based on CYP2C19 (Hsa)
- cyp-34A2 (CYtochrome P450 family): implicated via orthology, IEA based on CYP2C19 (Hsa)
- cyp-34A5 (CYtochrome P450 family): implicated via orthology, IEA based on CYP2C19 (Hsa)
- cyp-34A6 (CYtochrome P450 family): implicated via orthology, IEA based on CYP2C19 (Hsa)
- cyp-34A7 (CYtochrome P450 family): implicated via orthology, IEA based on CYP2C19 (Hsa)
- cyp-34A8 (CYtochrome P450 family): implicated via orthology, IEA based on CYP2C19 (Hsa)
- cyp-34A9 (CYtochrome P450 family): implicated via orthology, IEA based on CYP2C19 (Hsa)
- cyp-35A1 (CYtochrome P450 family): implicated via orthology, IEA based on CYP2C19 (Hsa)
- cyp-35A2 (CYtochrome P450 family): implicated via orthology, IEA based on CYP2C19 (Hsa)
- cyp-35A3 (CYtochrome P450 family): implicated via orthology, IEA based on CYP2C19 (Hsa)
- cyp-35A4 (CYtochrome P450 family): implicated via orthology, IEA based on CYP2C19 (Hsa)
- cyp-35A5 (CYtochrome P450 family): implicated via orthology, IEA based on CYP2C19 (Hsa)
- cyp-35B1 (CYtochrome P450 family): implicated via orthology, IEA based on CYP2C19 (Hsa)
- cyp-35B2 (CYtochrome P450 family): implicated via orthology, IEA based on CYP2C19 (Hsa)
- cyp-35B3 (CYtochrome P450 family): implicated via orthology, IEA based on CYP2C19 (Hsa)
- cyp-35C1 (CYtochrome P450 family): implicated via orthology, IEA based on CYP2C19 (Hsa)
- cyp-35D1 (putative cytochrome P450 cyp-35D1): implicated via orthology, IEA based on CYP2C19 (Hsa)
- cyp-36A1 (putative cytochrome P450 CYP36A1): implicated via orthology, IEA based on CYP2C19 (Hsa)
- dach-1 (CYtochrome P450 family): implicated via orthology, IEA based on CYP2C19 (Hsa)
- egl-4 (cGMP-dependent protein kinase;cGMP-dependent protein kinase egl-4): marker via orthology, IEA based on Prkg1 (Rno)
- egrh-1 (Early growth response factor homolog 1): implicated via orthology, IEA based on EGR1 (Hsa)
- egrh-2 (C2H2-type domain-containing protein): implicated via orthology, IEA based on EGR1 (Hsa)
- ercc-1 (ERCC1-like central domain-containing protein): implicated via orthology, IEA based on ERCC1 (Hsa)
- F25D1.3 (Interleukin-17): marker via orthology, IEA based on IL17F (Hsa)
- F56A4.3 (GST N-terminal domain-containing protein): implicated via orthology, IEA based on GSTP1 (Hsa)
- F56A4.4 (GST N-terminal domain-containing protein): implicated via orthology, IEA based on GSTP1 (Hsa)
- gnrr-4 (G-protein coupled receptors family 1 profile domain-containing protein): marker via orthology, IEA based on F2RL1 (Hsa)
- gop-1 (Protein CLEC16A homolog): implicated via orthology, IEA based on CLEC16A (Hsa)
- gst-1 (Glutathione S-transferase P): implicated via orthology, IEA based on GSTP1 (Hsa)
- gst-10 (Glutathione S-transferase P 10;glutathione transferase): implicated via orthology, IEA based on GSTP1 (Hsa)
- gst-23 (Glutathione S-transferase): implicated via orthology, IEA based on GSTP1 (Hsa)
- gst-25 (Glutathione S-transferase): implicated via orthology, IEA based on GSTP1 (Hsa)
- gst-41 (glutathione transferase): implicated via orthology, IEA based on GSTP1 (Hsa)
- gst-44 (Glutathione S-transferase omega): marker via orthology, IEA based on GSTO1 (Hsa)
- gsto-1 (Glutathione transferase omega-1): marker via orthology, IEA based on GSTO1 (Hsa)
- gsto-2 (putative glutathione transferase omega-2): marker via orthology, IEA based on GSTO1 (Hsa)
- gsto-3 (GST N-terminal domain-containing protein;Glutathione-dependent dehydroascorbate reductase): marker via orthology, IEA based on GSTO1 (Hsa)
- K03B8.6 (uncharacterized protein): marker via orthology, IEA based on MMP9 (Hsa)
- mec-6 (Mechanosensory abnormality protein 6): marker via orthology, IEA based on PON1 (Hsa)
- nhr-23 (Nuclear hormone receptor family member nhr-23): implicated via orthology, IEA based on RORA (Hsa)
- pat-3 (Integrin beta pat-3): marker via orthology, IEA based on Itgb2 (Rno)
- pgp-1 (Multidrug resistance protein pgp-1): implicated via orthology, IEA based on ABCB1 (Hsa)
- pgp-12 (P-GlycoProtein related): implicated via orthology, IEA based on ABCB1 (Hsa)
- pgp-14 (P-glycoprotein 14): implicated via orthology, IEA based on ABCB1 (Hsa)
- pgp-2 (ABC-type xenobiotic transporter): implicated via orthology, IEA based on ABCB1 (Hsa)
- pgp-3 (Multidrug resistance protein pgp-3): implicated via orthology, IEA based on ABCB1 (Hsa)
- pgp-4 (P-GlycoProtein related): implicated via orthology, IEA based on ABCB1 (Hsa)
- pgp-5 (P-GlycoProtein related): implicated via orthology, IEA based on ABCB1 (Hsa)
- pgp-6 (P-GlycoProtein related): implicated via orthology, IEA based on ABCB1 (Hsa)
- pgp-7 (P-GlycoProtein related): implicated via orthology, IEA based on ABCB1 (Hsa)
- pgp-8 (P-GlycoProtein related): implicated via orthology, IEA based on ABCB1 (Hsa)
- pgp-9 (P-GlycoProtein related): implicated via orthology, IEA based on ABCB1 (Hsa)
- pik-1 (Pelle-like serine/threonine-protein kinase pik-1): implicated via orthology, IEA based on IRAK4 (Hsa)
- poml-2 (Arylesterase): marker via orthology, IEA based on PON1 (Hsa)
- poml-3 (SMP-30/Gluconolactonase/LRE-like region domain-containing protein): marker via orthology, IEA based on PON1 (Hsa)
- poml-4 (Arylesterase): marker via orthology, IEA based on PON1 (Hsa)
- sex-1 (Steroid hormone receptor family member cnr14): marker via orthology, IEA based on PPARG (Hsa)
- tkr-2 (G-protein coupled receptors family 1 profile domain-containing protein): marker via orthology, IEA based on Tacr1 (Rno)
- tns-1 (Tensin homolog): implicated via orthology, IEA based on TNS1 (Hsa)
- ver-1 (Protein ver-1): marker via orthology, IEA based on KDR (Hsa)
- ver-3 (Tyrosine-protein kinase receptor ver-3): marker via orthology, IEA based on KDR (Hsa)
- ver-4 (Tyrosine-protein kinase receptor ver-4): marker via orthology, IEA based on KDR (Hsa)
- xpc-1 (XPC (Xeroderma Pigmentosum group C) DNA repair gene homolog): implicated via orthology, IEA based on XPC (Hsa)
- Y45F10D.7 (Small-subunit processome Utp21 domain-containing protein): implicated via orthology, IEA based on WDR36 (Hsa)
- Y45G12C.3 (GST N-terminal domain-containing protein): implicated via orthology, IEA based on GSTP1 (Hsa)
- Y46B2A.3 (Fibrinogen C-terminal domain-containing protein): marker via orthology, IEA based on MUC1 (Hsa)
- zmp-5 (Peptidase metallopeptidase domain-containing protein): marker via orthology, IEA based on MMP2 (Hsa)
- zyx-1 (Zyxin): implicated via orthology, IEA based on LPP (Hsa)
